# Hyperornithinemia-Hyperammonemia-Homocitrullinuria [HHH-syndrome]

Organism: Homo sapiens
Source: PathWhiz, Enrichment Map gene sets

Genes (20):
- DAO (D-amino acid oxidase)
- ARG1 (arginase 1)
- CPS1 (carbamoyl-phosphate synthase 1)
- CKB (creatine kinase B)
- OTC (ornithine transcarbamylase)
- ASS1 (argininosuccinate synthase 1)
- NOS1 (nitric oxide synthase 1)
- ASL (argininosuccinate lyase)
- P4HA3 (prolyl 4-hydroxylase subunit alpha 3)
- RARS2 (arginyl-tRNA synthetase 2, mitochondrial)
- GOT1 (glutamic-oxaloacetic transaminase 1)
- GATM (glycine amidinotransferase)
- GAMT (guanidinoacetate N-methyltransferase)
- SLC25A15 (solute carrier family 25 member 15)
- EPRS1 (glutamyl-prolyl-tRNA synthetase 1)
- PYCR2 (pyrroline-5-carboxylate reductase 2)
- OAT (ornithine aminotransferase)
- PRODH (proline dehydrogenase 1)
- GLUD1 (glutamate dehydrogenase 1)
- ALDH4A1 (aldehyde dehydrogenase 4 family member A1)

Identifier: PW000482
